Organism: Homo sapiens
Source: Harmonizome dataset COMPARTMENTS Text-mining Protein Localization Evidence Scores
Set type: cellular component
Association: protein-cellular component associations from automated text-mining of biomedical literature
Measurement: association by text-mining

Genes (10):
- PMS1 (PMS1 homolog 1, mismatch repair system component)
- MLH1 (mutL homolog 1)
- TLE6 (TLE family member 6, subcortical maternal complex member)
- MLH3 (mutL homolog 3)
- PMS2 (PMS1 homolog 2, mismatch repair system component)
- MSH3 (mutS homolog 3)
- MSH2 (mutS homolog 2)
- EXO1 (exonuclease 1)
- MSH6 (mutS homolog 6)
- RUNX3 (RUNX family transcription factor 3)

Gene set: mutlbeta complex
A heterodimer involved in the recognition of base-base and small insertion/deletion mismatches. In human the complex consists of two subunits, MLH1 and PMS1. (Gene Ontology, GO_0032390)
